# Dyneins, axonemal inner arm I1/f complex subunits

Organism: Homo sapiens
Source: HGNC gene groups

References: PMID:28765157, PMID:35006274.

Members (17):
- DNAH1 (dynein axonemal heavy chain 1)
- DNAH10 (dynein axonemal heavy chain 10)
- DNAH12 (dynein axonemal heavy chain 12)
- DNAH14 (dynein axonemal heavy chain 14)
- DNAH2 (dynein axonemal heavy chain 2)
- DNAH3 (dynein axonemal heavy chain 3)
- DNAH6 (dynein axonemal heavy chain 6)
- DNAH7 (dynein axonemal heavy chain 7)
- DNAI3 (dynein axonemal intermediate chain 3)
- DNAI4 (dynein axonemal intermediate chain 4)
- DNAI7 (dynein axonemal intermediate chain 7)
- DYNLL1 (dynein light chain LC8-type 1)
- DYNLL2 (dynein light chain LC8-type 2)
- DYNLRB1 (dynein light chain roadblock-type 1)
- DYNLRB2 (dynein light chain roadblock-type 2)
- DYNLT2B (dynein light chain Tctex-type 2B)
- DYNLT3 (dynein light chain Tctex-type 3)

Identifier: HGNC group 2032
Parent terms: subgroup of Dyneins, axonemal (DNA)
